Phenotype: abnormal renal glomerulus morphology
Species: Mus musculus
Database: Mouse Genome Informatics, Mammalian Phenotype annotations of single-gene genotypes
Description: any structural anomaly of the tuft formed of capillary loops and mesangium at the beginning of each nephretic tubule in the kidney that normally function as a filtration unit
Identifier: MP:0005325
Synonyms: abnormal glomerular tuft morphology; abnormal glomeruli morphology; abnormal kidney glomerulus morphology; abnormal malpighian glomerulus morphology; abnormal malpighian tuft morphology
Parent terms: is a abnormal renal corpuscle morphology
Child terms with annotated genes: cortical renal glomerulopathies (156); decreased renal glomerulus number (32); renal glomerulus hypertrophy (22); abnormal glomerular capillary morphology (46); abnormal glomerular mesangium morphology (82); renal glomerulus atrophy (10); renal glomerulus fibrosis (11); renal glomerular synechia (6); glomerular crescent (19); renal glomerulus lipidosis (3); increased renal glomerulus lobularity (2); renal glomerular protein deposits (39)

Genes whose perturbation gives this phenotype (131):
- Asl (argininosuccinate lyase): Asl<tm1Brle>/Asl<tm1Brle> PMID:22081021
- Sgpl1 (sphingosine phosphate lyase 1): Sgpl1<Gt(ROSA)78Sor>/Sgpl1<Gt(ROSA)78Sor> PMID:17143286
- Uox (urate oxidase): Uox<tm1Bay>/Uox<tm1Bay> PMID:11316859; Uox<in>/Uox<in> PMID:11474184
- Myo1e (myosin IE): Myo1e<tm1.1Flv>/Myo1e<tm1.1Flv> PMID:19005011
- Esrrg (estrogen-related receptor gamma): Esrrg<tm1Rev>/Esrrg<tm1Rev> PMID:21138943
- Clic5 (chloride intracellular channel 5): Clic5<jbg>/Clic5<jbg> PMID:20335315
- Gt(ROSA)26Sor (gene trap ROSA 26, Philippe Soriano): Gt(ROSA)26Sor<tm3(tetO-Mir193)Arte>/Gt(ROSA)26Sor<+> PMID:23502960; Gt(ROSA)26Sor<tm3(tetO-Mir193)Arte>/Gt(ROSA)26Sor<tm3(tetO-Mir193)Arte> PMID:23502960
- Cfh (complement component factor h): Cfh<tm1Mbo>/Cfh<tm1Mbo> PMID:12091909; Cfh<tm1.1Song>/Cfh<tm1.1Song> PMID:28057640
- Glb1 (galactosidase, beta 1): Glb1<tm1Jmat>/Glb1<tm1Jmat> PMID:11578847
- Rhpn1 (rhophilin, Rho GTPase binding protein 1): Rhpn1<tm1Ktry>/Rhpn1<tm1Ktry> PMID:25071083
- Gata5 (GATA binding protein 5): Gata5<tm1.2Nemr>/Gata5<tm1.2Nemr> PMID:26617239
- Rrm2b (ribonucleotide reductase M2 B (TP53 inducible)): Rrm2b<Gt(OST85254)Lex>/Rrm2b<Gt(OST85254)Lex> PMID:15723268
- Col4a5 (collagen, type IV, alpha 5): Col4a5<tm1Yseg>/Col4a5<+> PMID:15153557; Col4a5<tm1Yseg>/Y PMID:15153557; Col4a5<em1Keha>/Y PMID:30582011
- Nphs2 (nephrosis 2, podocin): Nphs2<tm1Antc>/Nphs2<tm1Antc> PMID:14701729
- a (nonagouti): A<y>/a PMID:5468422
- Zfp950 (zinc finger protein 950): Zfp950<Gt(ROSA)76Sor>/Zfp950<Gt(ROSA)76Sor> PMID:17143286
- Pik3c2a (phosphatidylinositol-4-phosphate 3-kinase catalytic subunit type 2 alpha): Pik3c2a<Gt(OST288105)Lex>/Pik3c2a<Gt(OST288105)Lex> PMID:20974805
- Cdkn1c (cyclin dependent kinase inhibitor 1C): Cdkn1c<tm1Kat>/Cdkn1c<+> PMID:12468647; Cdkn1c<tm1Kat>/Cdkn1c<tm1Kat> PMID:12468647
- Aga (aspartylglucosaminidase): Aga<tm1Vk>/Aga<tm1Vk> PMID:9777961
- Mas1 (MAS1 proto-oncogene, G protein-coupled receptor): Mas1<tm1Bdr>/Mas1<tm1Bdr> PMID:19262461
- Ift172 (intraflagellar transport 172): Ift172<avc1>/Ift172<avc1> PMID:21653639
- Tcf21 (transcription factor 21): Tcf21<tm1Jrt>/Tcf21<tm1Jrt> PMID:10572052
- Zdhhc13 (zinc finger, DHHC domain containing 13): Zdhhc13<skc4>/Zdhhc13<skc4> PMID:20548961
- Man2a1 (mannosidase 2, alpha 1): Man2a1<tm1Jxm>/Man2a1<tm1Jxm> PMID:11158608
- Coro2b (coronin, actin binding protein, 2B): Coro2b<tm1(KOMP)Wtsi>/Coro2b<tm1(KOMP)Wtsi> PMID:29162887
- Pdss2 (prenyl (solanesyl) diphosphate synthase, subunit 2): Pdss2<kd>/Pdss2<kd> PMID:23150520; Pdss2<kd>/Pdss2<kd> PMID:16120817
- Itga1 (integrin alpha 1): Itga1<tm1Gdnr>/Itga1<tm1Gdnr> PMID:15277235
- C1galt1 (core 1 synthase, glycoprotein-N-acetylgalactosamine 3-beta-galactosyltransferase, 1): C1galt1<ptl1>/C1galt1<ptl1> PMID:17062753
- Os (oligosyndactylism): Os/Os<+> PMID:11733560; Os/Os<+> PMID:8636436
- Scgb1a1 (secretoglobin, family 1A, member 1): Scgb1a1<tm1Abm>/Scgb1a1<tm1Abm> PMID:10470078; Scgb1a1<tm1Abm>/Scgb1a1<+> PMID:10470078
- Igf2bp1 (insulin-like growth factor 2 mRNA binding protein 1): Igf2bp1<Gt(OST33739)Lex>/Igf2bp1<Gt(OST33739)Lex> PMID:15121863
- Fras1 (Fraser extracellular matrix complex subunit 1): Fras1<bl>/Fras1<tm1.2Pjsc> PMID:22730198
- Foxc2 (forkhead box C2): Foxc2<tm1Miu>/Foxc2<tm1Miu> PMID:16498405
- Lmx1b (LIM homeobox transcription factor 1 beta): Lmx1b<tm1Rjo>/Lmx1b<tm1Rjo> PMID:11956245; Lmx1b<Icst>/Lmx1b<+> PMID:24809698
- Ager (advanced glycosylation end product-specific receptor): Ager<tm1.1Arnd>/Ager<tm1.1Arnd> PMID:12651605
- Bdkrb2 (bradykinin receptor, beta 2): Bdkrb2<tm1Jfh>/Bdkrb2<tm1Jfh> PMID:11015607
- Mocos (molybdenum cofactor sulfurase): Mocos<em2(IMPC)Ics>/Mocos<em2(IMPC)Ics> PMID:35372998
- Ret (ret proto-oncogene): Ret<tm11(RET)Jmi>/Ret<tm11(RET)Jmi> PMID:16452504
- Bmp4 (bone morphogenetic protein 4): Bmp4<tm1Blh>/Bmp4<+> PMID:21471216
- Suco (SUN domain containing ossification factor): Suco<Gt(KST050)Byg>/Suco<Gt(KST050)Byg> PMID:20440000
- Lepr (leptin receptor): Lepr<db>/Lepr<db> PMID:5009970; Lepr<db>/Lepr<db> PMID:12136396; Lepr<db>/Lepr<db> PMID:16735799; 1 more
- C4b (complement C4B): C4b<tm1Crr>/C4b<tm1Crr> PMID:11067882
- Col4a1 (collagen, type IV, alpha 1): Col4a1<tm1.1Ics>/Col4a1<tm1.1Ics> PMID:26260163
- Fgf23 (fibroblast growth factor 23): Fgf23<tm1Tyam>/Fgf23<tm1Tyam> PMID:14966565
- Kit (Kit proto-oncogene receptor tyrosine kinase): Kit<W>/Kit<W-v> PMID:16180252
- bh (brain hernia): bh/bh
- Lbr (lamin B receptor): Lbr<ic-J>/Lbr<+> PMID:27483354
- Mir192 (microRNA 192): Mir192<tm1.1Rnat>/Mir192<tm1.1Rnat> PMID:23649518
- Ptpro (protein tyrosine phosphatase receptor type O): Ptpro<tm1Wig>/Ptpro<tm1Wig> PMID:11086029
- Crim1 (cysteine rich transmembrane BMP regulator 1): Crim1<tm1.1Dpen>/Crim1<tm1.1Dpen> PMID:22511315; Crim1<Gt(KST264)Byg>/Crim1<Gt(KST264)Byg> PMID:19776720
- Tusc2 (tumor suppressor 2, mitochondrial calcium regulator): Tusc2<tm1Avi>/Tusc2<tm1Avi> PMID:17318811; Tusc2<tm1Avi>/Tusc2<+> PMID:17318811
- Nfe2l2 (nuclear factor, erythroid derived 2, like 2): Nfe2l2<tm1Mym>/Nfe2l2<tm1Mym> PMID:11576348
- Bcl2 (B cell leukemia/lymphoma 2): Bcl2<tm1Dlo>/Bcl2<tm1Dlo> PMID:8623928; Bcl2<tm1Sjk>/Bcl2<tm1Sjk> PMID:8402909
- Cep55 (centrosomal protein 55): Cep55<tm1a(EUCOMM)Hmgu>/Cep55<tm1a(EUCOMM)Hmgu> PMID:32269212
- Kirrel1 (kirre like nephrin family adhesion molecule 1): Kirrel1<Gt(VICTR20)20Lex>/Kirrel1<Gt(VICTR20)20Lex> PMID:11416156
- Lamc1 (laminin, gamma 1): Lamc1<tm1Umr>/Lamc1<tm1Umr> PMID:12015298
- Serpine1 (serine (or cysteine) peptidase inhibitor, clade E, member 1): Serpine1<tm1Mlg>/Serpine1<tm1Mlg> PMID:16735799
- urehr1: urehr1/urehr1 PMID:17264314
- Dusp22 (dual specificity phosphatase 22): Dusp22<tm1Tht>/Dusp22<tm1Tht> PMID:24714587
- Bcl2l11 (BCL2 like 11): Bcl2l11<tm1.1Ast>/Bcl2l11<tm1.1Ast> PMID:10576740
- Zfp36 (zinc finger protein 36): Zfp36<tm1Pjb>/Zfp36<tm1Pjb> PMID:8630730
- Cybb (cytochrome b-245, beta polypeptide): Cybb<tm1Din>/Cybb<tm1Din> PMID:27096368
- Xdh (xanthine dehydrogenase): Xdh<tm1Fink>/Xdh<tm1Fink> PMID:15528468
- Tns1 (tensin 1): Tns1<tm1Efu>/Tns1<tm1Efu> PMID:9087448
- Apoe (apolipoprotein E): Apoe<tm1Unc>/Apoe<tm1Unc> PMID:12177238
- Mpv17 (MpV17 mitochondrial inner membrane protein): Mpv17/Mpv17 PMID:10233845
- Cd151 (CD151 antigen): Cd151<tm1Nki>/Cd151<tm1Nki> PMID:17015618; Cd151<tm1Lka>/Cd151<tm1Lka> PMID:18787104
- Tns2 (tensin 2): Tns2<nph>/Tns2<nph> PMID:2523501
- Lcat (lecithin cholesterol acyltransferase): Lcat<tm1Nsa>/Lcat<tm1Nsa> PMID:11278414; Lcat<tm1Hgc>/Lcat<tm1Hgc> PMID:15466392
- Ncf2 (neutrophil cytosolic factor 2): Ncf2<tm1b(EUCOMM)Wtsi>/Ncf2<tm1b(EUCOMM)Wtsi> PMID:28471497; Ncf2<tm1b(EUCOMM)Wtsi>/Ncf2<+> PMID:28471497
- Notch2 (notch 2): Notch2<tm1Grid>/Notch2<tm1Grid> PMID:11171333
- Mgp (matrix Gla protein): Mgp<tm1Kry>/Mgp<tm1Kry> PMID:21765215
- Myo9a (myosin IXa): Myo9a<em1Atuf>/Myo9a<em1Atuf> PMID:33412162
- Ido1 (indoleamine 2,3-dioxygenase 1): Ido1<tm1.1Mkks>/Ido1<tm1.1Mkks> PMID:25602015
- Pdgfb (platelet derived growth factor subunit B): Pdgfb<tm1Cbet>/Pdgfb<tm1Cbet> PMID:7958863
- Pex13 (peroxisomal biogenesis factor 13): Pex13<tm1.1Crne>/Pex13<tm1.1Crne> PMID:12897163
- Man2c1 (mannosidase, alpha, class 2C, member 1): Man2c1<tm1.1Tbec>/Man2c1<tm1.1Tbec> PMID:24550399
- Cfi (complement component factor i): Cfi<tm1Mcp>/Cfi<tm1Mcp> PMID:18202746
- Ccr2 (C-C motif chemokine receptor 2): Ccr2<tm1.1(CCR2)Rodb>/Ccr2<tm1.1(CCR2)Rodb> PMID:23986513
- Arid5b (AT-rich interaction domain 5B): Arid5b<Gt(ROSA)75Sor>/Arid5b<Gt(ROSA)75Sor> PMID:17143286
- Mgat5 (mannoside acetylglucosaminyltransferase 5): Mgat5<tm1Jwd>/Mgat5<tm1Jwd> PMID:10700233
- Rubcn (RUN domain and cysteine-rich domain containing, Beclin 1-interacting protein): Rubcn<em1Dgre>/Rubcn<em1Dgre> PMID:27096368
- Col4a3 (collagen, type IV, alpha 3): Col4a3<tm1Dec>/Col4a3<tm1Dec> PMID:20197625; Col4a3<tm1.1Rkl>/Col4a3<+> PMID:20847057
- G6pc1 (glucose-6-phosphatase catalytic subunit 1): G6pc1<em1Jyc>/G6pc1<em1Jyc> PMID:33359667
- Ace (angiotensin I converting enzyme): Ace<tm1Unc>/Ace<tm1Unc> PMID:7753170; Ace<tm3Unc>/Ace<+> PMID:9039095; Ace<tm3Unc>/Ace<tm3Unc> PMID:9039095
- Traf3ip2 (TRAF3 interacting protein 2): Traf3ip2<tm1.1Lix>/Traf3ip2<tm1.1Lix> PMID:22585710
- Fbln1 (fibulin 1): Fbln1<tm1Tmpl>/Fbln1<tm1Tmpl> PMID:11564885
- Ccr1 (C-C motif chemokine receptor 1): Ccr1<tm1Cge>/Ccr1<tm1Cge> PMID:10587518
- Bsg (basigin): Bsg<tm1Tmu>/Bsg<tm1Tmu> PMID:25891969
- Agt (angiotensinogen): Agt<tm1Ii>/Agt<tm1Ii> PMID:8675666
- Col4a4 (collagen, type IV, alpha 4): Col4a4<m1H>/Col4a4<m1H> PMID:31892712
- Nos3 (nitric oxide synthase 3, endothelial cell): Nos3<tm1Unc>/Nos3<tm1Unc> PMID:17200185; Nos3<tm1Plh>/Nos3<tm1Plh> PMID:11141498; Nos3<tm1.2Taka>/Nos3<tm1.2Taka> PMID:22467476
- Cd2ap (CD2-associated protein): Cd2ap<tm1Shaw>/Cd2ap<+> PMID:12764198
- Stag1 (STAG1 cohesin complex component): Stag1<Gt(P099A04)Wrst>/Stag1<Gt(P099A04)Wrst> PMID:22415368
- Clec2h (C-type lectin domain family 2, member h): Clec2h<tm1.1Apma>/Clec2h<tm1.1Apma> PMID:35318366
- Nckap1l (NCK associated protein 1 like): Nckap1l<m1Iri>/Nckap1l<m1Iri> PMID:19015308
- Slc3a1 (solute carrier family 3, member 1): Slc3a1<pbl>/Slc3a1<pbl> PMID:12923163
- Fas (Fas cell surface death receptor): Fas<lpr>/Fas<lpr> PMID:17142777; Fas<lpr>/Fas<lpr> PMID:6609979; Fas<lpr>/Fas<lpr> PMID:9472669
- Nr3c2 (nuclear receptor subfamily 3, group C, member 2): Nr3c2<tm1Gsc>/Nr3c2<tm1Gsc> PMID:9689096
- Pdgfrb (platelet derived growth factor receptor, beta polypeptide): Pdgfrb<tm8Sor>/Pdgfrb<tm8Sor> PMID:14624252; Pdgfrb<tm1Sor>/Pdgfrb<tm5Sor> PMID:11239463
- Ptgs2 (prostaglandin-endoperoxide synthase 2): Ptgs2<tm1Jed>/Ptgs2<tm1Jed> PMID:7477380; Ptgs2<tm1Unc>/Ptgs2<tm1Unc> PMID:12428686; Ptgs2<tm1Jed>/Ptgs2<tm1Jed> PMID:11115063; 4 more
- Gusb (glucuronidase, beta): Gusb<mps>/Gusb<mps> PMID:2111021
- Bcam (basal cell adhesion molecule): Bcam<tm1Ics>/Bcam<tm1Ics> PMID:18032551
- Tie1 (tyrosine kinase with immunoglobulin-like and EGF-like domains 1): Tie1<tm1Sato>/Tie1<tm1Sato> PMID:9683559
- Tiparp (TCDD-inducible poly(ADP-ribose) polymerase): Tiparp<Gt(ROSA)79Sor>/Tiparp<Gt(ROSA)79Sor> PMID:17143286
- Sirt1 (sirtuin 1): Sirt1<tm1Mcby>/Sirt1<tm1Mcby> PMID:18687325
- Bcr (BCR activator of RhoGEF and GTPase): Bcr<tm1Hkp>/Bcr<tm1Hkp> PMID:7889565
- Lgmn (legumain): Lgmn<tm1Cptr>/Lgmn<tm1Cptr> PMID:21292981
- Gpr4 (G protein-coupled receptor 4): Gpr4<tm1Witt>/Gpr4<tm1Witt> PMID:17145776
- Lzts2 (leucine zipper, putative tumor suppressor 2): Lzts2<tm1.1Zsu>/Lzts2<tm1.1Zsu> PMID:21949185
- Bhlhe40 (basic helix-loop-helix family, member e40): Bhlhe40<tm1Tan>/Bhlhe40<tm1Tan> PMID:11668339
- B4galt1 (UDP-Gal:betaGlcNAc beta 1,4- galactosyltransferase, polypeptide 1): B4galt1<tm1Yiw>/B4galt1<tm1Yiw> PMID:17255313; B4galt1<tm1Yiw>/B4galt1<+> PMID:17255313
- Col18a1 (collagen, type XVIII, alpha 1): Col18a1<tm1Hms>/Col18a1<tm1Hms> PMID:21193414; Col18a1<tm2Pih>/Col18a1<tm2Pih> PMID:21193414
- Adar (adenosine deaminase, RNA-specific): Adar<em1Stsn>/Adar<tm1Olds> PMID:34343497
- Mafb (MAF bZIP transcription factor B): Mafb<em1Hts>/Mafb<em1Hts> PMID:29779709
- Nphs1 (nephrosis 1, nephrin): Nphs1<Gt(pT1Betageo)1Ruiz>/Nphs1<Gt(pT1Betageo)1Ruiz> PMID:12039988
- Hp (haptoglobin): Hp<tm1Alev>/Hp<tm1Alev> PMID:19176700
- Invs (inversin): Invs<inv>/Invs<inv> PMID:8480178
- Tal1 (T cell acute lymphocytic leukemia 1): Tal1<Hpt>/Tal1<+> PMID:1836514
- Rasgrp1 (RAS guanyl releasing protein 1): Rasgrp1<lag>/Rasgrp1<lag> PMID:12932358
- Actn4 (actinin alpha 4): Actn4<tm1.1Mrpk>/Actn4<tm1.1Mrpk> PMID:15208719
- Gas6 (growth arrest specific 6): Gas6<tm1Hiar>/Gas6<tm1Hiar> PMID:12122116
- Fgl2 (fibrinogen-like protein 2): Fgl2<tm1Pam>/Fgl2<tm1Pam> PMID:18097026
- Ren1 (renin 1 structural): Ren1<tm3Gom>/Ren1<tm3Gom> PMID:14563659
- Comt (catechol-O-methyltransferase): Comt<tm1Kara>/Comt<tm1Kara> PMID:18469803
- Bmp7 (bone morphogenetic protein 7): Bmp7<tm1.2Dgra>/Bmp7<tm1.2Dgra> PMID:19247966
- Uros (uroporphyrinogen III synthase): Uros<tm1Cged>/Uros<tm1Cged> PMID:16314073
- Rtn3 (reticulon 3): Rtn3<tm1Yanr>/Rtn3<tm1Yanr> PMID:35596061
- Gstk1 (glutathione S-transferase kappa 1): Gstk1<tm1Pgb>/Gstk1<tm1Pgb> PMID:21826057
- Col17a1 (collagen, type XVII, alpha 1): Col17a1<tm1Tiin>/Col17a1<tm1Tiin> PMID:22457199
- Wt1 (WT1 transcription factor): Wt1<tm1Asc>/Wt1<+> PMID:11509181; Wt1<tm1Asc>/Wt1<tm1Asc> PMID:11509181; Wt1<tm2Asc>/Wt1<tm2Asc> PMID:11509181; 1 more

Further genes annotated to more specific terms (135):
4933425B07Rik Abca1 Adm Ank1 Anta Apcs Apela Arhgdia Asb4 Ash1l Atp7a Bag6 Bmper C1qa C3 Ccni Cd1d1 Cd209b Cd72 Cdkn1a Cdkn2c Cebpb Chd2 Clu Coro1a
Cyp19a1 Dkc1 Dlg1 Dnase1 Dtx1 E2f2 Ermp1 Esr1 F2rl1 Fasl Fcgr2b Fen1 Fgfr2 Fgfrl1 Foxd1 Gadd45a Gadd45b Gdnf Glis2 Gnb1l Gne Golm1 Gprc5a Gpx7 Grk6
Grm1 Hmox1 Hprt1 Hr Ifih1 Ifng Ikzf3 Il12rb2 Ins2 Itga3 Jak1 Lama5 Lamb2 Lat Lep Lgr4 Lifr Limk2 Lpo Lyn Magi2 Mark2 Met Mgat2 Mims2
Mmp14 Mta2 Mtss1 Mtus1 Mxi1 Myh9 Nf1 Nphp1 Pax2 Pbx1 Pdcd1 Pds5a Pgap3 Pgm3 Pja2 Pkhd1 Pkn1 Plcg2 Pld4 Polb Prdx6 Prkcd Prkdc Ptpn22 Ptprc
Pycr2 Rassf5 Rc3h1 Relb Ro60 Rpl22 Sall1 Scarf1 Sctr Smad3 Socs1 Spta1 Sptb Stox1 Syk Tank Tk1 Tlr7 Tlr8 Tnfaip2 Tnfrsf13b Tnip1 Top3b Trex1 Trps1
Trpv1 Umod Unc93b1 Upk1a Vegfa Was Wipf1 Wnt11 Wnt4 Wwtr1
